Organism: Homo sapiens
Source: Harmonizome dataset HMDB Metabolites of Enzymes
Set type: metabolite
Association: protein-metabolite associations by manual literature curation
Measurement: association by literature curation

Genes (26):
LIPF, GPAT3, PNPLA2, LIPC, CEL, CES1, DGAT2, LIPG, P4HB, LPL, PLIN4, PNPLA3, MOGAT2, PLB1, PNLIPRP3, MOGAT1, APOC2, PNPLA4, MOGAT3, LIPE, MTTP, PNLIPRP2, DGAT1, MGLL, PNLIP,
PNLIPRP1

Set: TG(15:0/18:1(9Z)/18:2(9Z,12Z))[iso6]
Link: http://www.hmdb.ca/metabolites/HMDB11708
